Organism: Homo sapiens
Source: Harmonizome dataset COMPARTMENTS Curated Protein Localization Evidence Scores
Set type: cellular component
Association: protein-cellular component associations by integrating evidence from manual literature curation
Measurement: association by literature curation

Genes (12):
CNTNAP2, ROBO2, SPTBN1, EPB41L3, ROBO1, MYO1D, ANK1, MAPK8IP3, KCNJ11, KCNC3, ADORA1, SLC1A2

Gene list: axolemma
The portion of the plasma membrane surrounding an axon; it is a specialized trilaminar random mosaic of protein molecules floating within a fluid matrix of highly mobile phospholipid molecules, 7-8 nm in thickness. (Gene Ontology, GO_0030673)
